Organism: Homo sapiens
Source: Probes & Drugs

Targets (5):
- FTL (ferritin light chain): biochemical pActivity 4.45
- KMT2A (lysine methyltransferase 2A): biochemical pActivity 4.4
- MEN1 (menin 1): biochemical pActivity 4.4
- POLB (DNA polymerase beta): biochemical pActivity 4.4
- RAB9A (RAB9A, member RAS oncogene family): biochemical pActivity 5.9

Compound: PD230186
